# GO0030332 cyclin binding

Organism: Rattus norvegicus
Source: miEAA, miRWalk GO mature

microRNAs (1):
- rno-miR-208a-3p
